# Transcription factor IIS, N-terminal

Organism: Homo sapiens
Source: Enrichr library InterPro Domains 2019
Set type: genes whose proteins contain a domain or belong to a family
Resource: https://www.ebi.ac.uk/interpro/

Genes (13):
IWS1, TCEANC, MED26, TCEANC2, ELOA2, TCEA1, TCEA3, ELOA3BP, PPP1R10, ELOA3DP, ELOA3P, ELOA, TCEA2
